# abnormal RITS complex assembly

Organism: Schizosaccharomyces pombe
Source: PomBase single-locus phenotype annotations

A cellular process phenotype observed in the vegetative growth phase of the life cycle in which RITS complex assembly is abnormal.

Genes whose perturbation gives this phenotype (1):
- sgf73 (SAGA complex deubiquitinating submodule subunit Sgf73): sgf73delta (deletion, Western blot assay) PMID:26443059

Identifier: FYPO:0005053
Synonyms: abnormal RITS complex assembly during vegetative growth
Parent terms: is a abnormal protein-containing complex assembly
